response to nutrient levels
Homo sapiens, Gene Ontology annotations

Any process that results in a change in state or activity of a cell or an organism (in terms of movement, secretion, enzyme production, gene expression, etc.) as a result of a stimulus reflecting the presence, absence, or concentration of nutrients.

Identifier: GO:0031667
Parent terms: is a response to stimulus
Child terms with annotated genes: response to dietary excess (18); response to nutrient (145); cellular response to nutrient levels (234); response to food (17); regulation of appetite (30); response to starvation (211); response to caloric restriction (5); response to oxygen-glucose deprivation (7)
Aspect: biological process
Further genes annotated only to more specific terms: 386
Evidence codes: IBA biological aspect of ancestor; IDA direct assay; IEA electronic annotation; ISS sequence or structural similarity

Genes annotated directly (8):
- ATF4 (activating transcription factor 4): involved in, IDA PMID:11960987
- MEAK7 (MTOR associated protein MEAK7): involved in, IDA PMID:29750193
- MTOR (mechanistic target of rapamycin kinase): involved in, IDA PMID:29750193
- RPS6KB1 (ribosomal protein S6 kinase B1): involved in, IDA PMID:29750193
- SCT (secretin): involved in, ISS; IEA
- SCTR (secretin receptor): involved in, ISS
- SZT2 (SZT2 subunit of KICSTOR complex): involved in, IBA; IEA
- UCP1 (uncoupling protein 1): involved in, ISS; IEA

Genes annotated directly: involved in, IEA (56):
- G6PC1 (glucose-6-phosphatase catalytic subunit 1)
- CBS (cystathionine beta-synthase)
- CHSY1 (chondroitin sulfate synthase 1)
- LCN2 (lipocalin 2)
- SIRT5 (sirtuin 5)
- COL1A1 (collagen type I alpha 1 chain)
- FOXO3 (forkhead box O3)
- GRIA1 (glutamate ionotropic receptor AMPA type subunit 1)
- PDX1 (pancreatic and duodenal homeobox 1)
- GHRL (ghrelin and obestatin prepropeptide)
- METTL14 (methyltransferase 14, N6-adenosine-methyltransferase non-catalytic subunit)
- FBP1 (fructose-bisphosphatase 1)
- F7 (coagulation factor VII)
- PSPH (phosphoserine phosphatase)
- MBD3 (methyl-CpG binding domain protein 3)
- OTC (ornithine transcarbamylase)
- ABCG8 (ATP binding cassette subfamily G member 8)
- ABCA1 (ATP binding cassette subfamily A member 1)
- BECN1 (beclin 1)
- H6PD (hexose-6-phosphate dehydrogenase/glucose 1-dehydrogenase)
- SOD1 (superoxide dismutase 1)
- RARRES2 (retinoic acid receptor responder 2)
- DNMT3A (DNA methyltransferase 3 alpha)
- ALAD (aminolevulinate dehydratase)
- PROX1 (prospero homeobox 1)
- PTPN1 (protein tyrosine phosphatase non-receptor type 1)
- TNF (tumor necrosis factor)
- ACACB (acetyl-CoA carboxylase beta)
- CIDEB (cell death inducing DFFA like effector b)
- CYP8B1 (cytochrome P450 family 8 subfamily B member 1)
- AMBRA1 (autophagy and beclin 1 regulator 1)
- FOXO4 (forkhead box O4)
- ABCG5 (ATP binding cassette subfamily G member 5)
- FIS1 (fission, mitochondrial 1)
- PPARG (peroxisome proliferator activated receptor gamma)
- FASN (fatty acid synthase)
- MBD2 (methyl-CpG binding domain protein 2)
- IL15RA (interleukin 15 receptor subunit alpha)
- BGLAP (bone gamma-carboxyglutamate protein)
- NR1H2 (nuclear receptor subfamily 1 group H member 2)
- SOD2 (superoxide dismutase 2)
- KAT2A (lysine acetyltransferase 2A)
- GSTP1 (glutathione S-transferase pi 1)
- LEP (leptin)
- ATG7 (autophagy related 7)
- CYBA (cytochrome b-245 alpha chain)
- SRD5A2 (steroid 5 alpha-reductase 2)
- PTH (parathyroid hormone)
- CPT1A (carnitine palmitoyltransferase 1A)
- MAP1LC3A (microtubule associated protein 1 light chain 3 alpha)
- SLC10A1 (solute carrier family 10 member 1)
- NTRK1 (neurotrophic receptor tyrosine kinase 1)
- WNT11 (Wnt family member 11)
- MAP1B (microtubule associated protein 1B)
- ALAS1 (5'-aminolevulinate synthase 1)
- MBD1 (methyl-CpG binding domain protein 1)

Genes annotated directly: involved in, IBA (10):
AFM, AFP, ALB, CSH1, CSH2, CSHL1, GC, GH1, GH2, PRL
